Organism: Homo sapiens
Source: ChEA3 tissue library, hematopoietic
Content: genes co-expressed with the factor in samples of this tissue

Co-expressed genes (300):
ARHGAP33, FZR1, GRK6, LRP10, GRK2, EHBP1L1, MOB2, RP4-583P15.15, PNPLA2, TNK2, ZBTB7B, SH3BP5L, SUN2, GRIN3B, ANAPC2, NDOR1, TSC22D4, TEX14BP, DCAF15, AC007192.4, DNAJB2, MKNK2, FOXO4, ABCA7, ABHD17A,
PIGQ, NADK, AC093162.5, MBD6, MARK2, CIC, NBEAL2, CLASRP, EFHD2, TRAPPC14, UBALD1, HMGB2, CORO1A, RASGRP2, LMF2, SBF1, RBM38, ACHE, ARHGAP45, MYH9, REXO1, INTS1, NEURL4, HK3, CCDC88B,
PPP1R9B, IQSEC1, PPP1R12C, RALY, PBX2, ARRB2, FAM53B, MAP2K3, MID1IP1, SH3GLB2, KIFC1, TLE5, SART1, LTB4R2, CHMP4B, PPP1R18, CHTF18, AMDHD2, GNB2, SPI1, HDGF, RP11-468E2.2, ITGAM, TELO2, SBNO2,
EHD1, GMIP, STIMATE-MUSTN1, DGKZ, TAF10, CYBA, CDKN1B, ARAP1, STK11, ARHGEF1, ARHGAP4, MAZ, RNF166, CBX4, CEP131, PREX1, INO80B-WBP1, GNAI2, CCND3, WDR81, DNM2, ABTB1, USF2, CSNK1G2, SYVN1,
OGFR, INPPL1, ISY1-RAB43, LRCH4, AP2A1, WDTC1, ORMDL3, ULK1, ACAP3, IGF2R, TBC1D10C, FKBP8, S100A9, BICD1P1, RP3-465N24.5, GSK3A, PGAP6, TMEM259, KLF16, TCIRG1, CLCN7, TTC7A, ZNF865, CHST2, SIPA1,
DDTL, GUK1, MTND4LP31, GTPBP1, MAF1, H2AX, SEPTIN9, FMNL1, PKMYT1, CTC-260F20.3, PFKL, KLF13, PARP10, GRINA, H1-10, GABARAPL1, HLA-B, TCF3, TSPAN14, RPL39P29, UBXN11, ARHGAP27, HBM, TCF3P1, FURIN,
SLC36A1, SLC2A4RG, CFL1, PHLDA2, ZNF316, AKAP8L, GADD45G, FTH1, HCRTR1, USP32, HNRNPL, NUMA1, CALM3, PIK3CD, FGF14, INO80E, DNAJC5, BTBD6, DBNL, CDC34, CCDC71L, SRRM2, STARD3, PPP2R5B, IGFBP7,
CARHSP1, PLEKHM2, TEPSIN, AP5B1, ZNF598, LIMD2, FAM110A, ATP5F1AP2, SLC4A1, TREH, HSPB2-C11orf52, ESRRA, CICP14, SLC2A1, KDM5C, ARL8A, CASKIN1, TET3, RP11-958N24.1, STRN4, VASP, PCNX3, PITPNM1, PTK2B, LAMP1,
IRS2, WASH5P, MYO18A, FBXW5, TP53I13, LEMD2, AC104650.1, WAS, PNPLA6, SERPINH1P1, NELFB, ATXN2L, HLA-C, RP5-966M1.6, AC007253.1, MAFK, IMPDH1, TACC3, CITED2, BSG, UNC93B1, UBE2S, MED25, JUNB, BRD2,
FBRS, NHLRC4, TSPO, SCYL1, GRAMD4, ZDHHC3, RNASEK-C17orf49, PPP6R2, PRR12, KMT2D, SLC30A1, DOK3, UBAP1, KIF21B, SF3A2, SPPL2B, HLA-A, ADIRF, SCAF1, CATSPERH, UBALD2, TMEM63B, CTAGE9, ARFGAP1, CDKN2D,
ZNF653, RASAL3, RNPEPL1, LASP1, ATXN7L3, PHRF1, RHOT2, MYO1F, TRABD, BAG6, U2AF2, S100A8, ARHGEF18, TAF1C, HNRNPUL1, RNF123, FGR, CYTH1, ALG1L3P, RAB5C, ROGDI, MIGA2, CSK, KHNYN, ZNF646,
UBTF, RXRA, CCNE1, IKBKG, SIRPA, TYK2, NAPRT, RGS19, USP19, YKT6, PLPPR2, NPEPL1, MS4A18, ARG1, ITGB2, HECTD4, DHRS13, FCN1, RP11-1212A22.1, ZDHHC8, MEF2D, DDX39B, NOP53, CTD-2207O23.10, CAPN15

Transcription factor: MXD3 (MAX dimerization protein 3)
